dihydroneopterin aldolase activity
Arabidopsis thaliana, Gene Ontology annotations

Catalysis of the reaction: 2-amino-4-hydroxy-6-(D-erythro-1,2,3-trihydroxypropyl)-7,8-dihydropteridine = 2-amino-4-hydroxy-6-hydroxymethyl-7,8-dihydropteridine + glycolaldehyde.

Identifier: GO:0004150
Parent terms: is a aldehyde-lyase activity
Aspect: molecular function
Evidence codes: EXP inferred from experiment; IBA biological aspect of ancestor; IDA direct assay; IEA electronic annotation; ISS sequence or structural similarity

Genes annotated directly (3):
- FOLB1 (Dihydroneopterin aldolase): enables, EXP PMID:15107504; IDA PMID:15165863; IEA; IBA
- FOLB3 (Dihydroneopterin aldolase): enables, IEA; ISS; IBA
- FOLB2 (Dihydroneopterin aldolase): enables, IDA PMID:15107504; IEA; IBA
